Organism: Mus musculus
Source: Alliance of Genome Resources disease annotations
Evidence codes: IEA electronic annotation

Associated genes (2):
- Lipa (lipase A, lysosomal acid type): implicated via orthology, IEA based on LIPA (Hsa)
- Tspo (translocator protein): implicated via orthology, IEA based on Tspo (Rno)

Disease: cholesterol ester storage disease
A lysosomal acid lipase deficiency characterized by onset in childhood or later of progressive accumulation of cholesteryl esters and triglycerides primarily in the liver and spleen.
Identifier: DOID:14502
Synonyms: cholesteryl ester storage disease; partial cholesterol ester hydrolase deficiency; partial LAL deficiency; partial LIPA deficiency; partial lysosomal acid lipase deficiency
Parent terms: is a lysosomal acid lipase deficiency
